GO term: positive regulation of antigen processing and presentation of peptide antigen via MHC class I
Species: Rattus norvegicus
Database: Gene Ontology annotations
Description: Any process that activates or increases the frequency, rate, or extent of antigen processing and presentation of peptide antigen via MHC class I.
Identifier: GO:0002591
Synonyms: positive regulation of peptide antigen processing and presentation via MHC class I; up regulation of antigen processing and presentation of peptide antigen via MHC class I; up-regulation of antigen processing and presentation of peptide antigen via MHC class I; upregulation of antigen processing and presentation of peptide antigen via MHC class I
Parent terms: is a positive regulation of antigen processing and presentation of peptide antigen; is a regulation of antigen processing and presentation of peptide antigen via MHC class I
Regulates: positively regulates antigen processing and presentation of peptide antigen via MHC class I
Aspect: biological process
Evidence codes: IMP mutant phenotype

Genes annotated directly (1):
- Tap2 (transporter 2, ATP binding cassette subfamily B member): involved in, IMP PMID:1758495
